HESX1 (HESX homeobox 1)
Homo sapiens, ChEA3 tissue library, heart

Content: genes co-expressed with the factor in samples of this tissue

Co-expressed genes (300):
PRR36, NIPSNAP1, PRKCG, SULT4A1, C16orf96, SOHLH2, SYNGR3, TGIF2, CD24, TRAPPC6A, GDF1, EFNA3, UNG, FRAT2, GPC2, CERS1, SALL2, FOXH1, GFY, SBK1, PHF21B, RCOR2, KCNN1, HAPLN4, LHFPL1,
ANKRD24, YBX2, RND2, TMEM121B, PARS2, NPFFR2, FAM86C2P, TUBB4A, FNDC11, TDRP, PAICS, GYG2, LPAR2, PLPPR3, MTA3, SLC8A2, NLGN3, SELENOV, REM2, HNRNPC, PABPN1, CHEK2, RNF44, STX1B, CELSR3,
SNRPA1, TMEFF1, PIPOX, ZBTB9, NOLC1, SNRPA, DNAAF2, TTLL6, GPC4, HS6ST2, SYCE2, SYT3, NPM3, GSTZ1, GAL3ST1, EPHA8, C20orf96, CILP2, LSM2, NUDT11, TM6SF2, ALOX12B, BEX2, RPL4P2, UBE2L6,
SINHCAF, PHF13, HSP90AB1, AZU1, STK26, ARHGEF16, RP11-51O6.1, USH1G, RUMY3, HMGN1, KISS1R, FOXA3, ALDH7A1, BRSK1, RP1-278E11.3, TLE6, MKS1, ZNF589, CNIH2, RP11-324J13.1, GTPBP3, PCSK4, RCC2, SMS, PIERCE1,
FGFBP3, FGFR4, CBS, NLRP2, SV2A, ZNF48, PASK, DENND1C, TMEM125, MYCN, TEKT2, MAD2L2, PBX4, NUDT10, ART5, PODXL2, ZSCAN21, DHRS13, TMEM221, ESPNP, CELF5, PRR35, HMGB3, PSRC1, GLDC,
RP11-641D5.1, EEF1A1P6, PGAM1, TMEM31, DKKL1, VSIG10L, RPS4XP22, RUMY2, TCF3, DLG3, NEFH, P2RX2, CGB7, EXOSC7, PGK1P2, DPF1, ATIC, RUVBL1, NKAIN1, ATP6V1G2, UBE2SP1, TOMM20, TOMM34, HAUS1, PRRT2,
KDM1A, LAS1L, PIMREG, SSRP1, BOD1, EHMT2, CENPVL1, RP11-141O19.1, PPAT, AKR1A1, VANGL2, MATK, EEF1A1P24, CENPH, GGCT, LCMT1, EPHX3, SPMIP5, LL0XNC01-131B10.2, RNPS1, JPH3, E2F3, EFNA4, RPL7AP8, TERT,
PI4KAP1, SPOUT1, PRR5-ARHGAP8, USP44, NPM1P6, KDF1, PAQR6, TP73, EEF1A1P7, TVP23C-CDRT4, PREP, TXLNG, CCDC169-SOHLH2, NONO, ARHGAP42, PSIP1, SPATC1L, DQX1, TIMCC, TWNK, ZDHHC23, PHF6, DDX11, CA11, FBL,
DNAI1, EIF4H, GSPT2, SC5D, CCT8, TRIM28, WDR5, ANP32AP1, DCUN1D5, ZNF581, SEPTIN3, BLMH, PDCD2L, MCM7, GABRQ, TMEM9, SMARCD1, KCND1, FKBP1B, ELOVL6, CDCA7, RP11-353H3.1, PIF1, CDCA5, SYNDIG1L,
CCT2, REEP6, LDAH, TESMIN, GPRIN2, CARMIL2, CLDN6, SLC5A6, HNRNPA2B1, ZBTB12, CCDC24, PFAS, LMTK3, SLC35F3, CHCHD6, ENOPH1, SARS2, NLN, CNNM1, CFDP1, BIK, HNRNPK, ARHGEF4, HDAC2, DCST2,
RPL7AP66, PLPP6, RPL10AP2, ERH, SAE1, TEX19, CAMSAP3, ABHD14A-ACY1, MREG, C2CD4C, MGME1, HNRNPA1P8, C11orf98, EEF1A1P1, RAD54L, CCT4, CFAP96, TTLL12, EEF1A1P12, KPNA2, POLDIP3, ZMYM3, XRCC6, CTD-2213F21.1, SHD,
OVGP1, NLRP7, EIF4BP7, POLG2, SFXN1, EPOP, NSMCE3, LSM4, GGA2, SIRAL2, CRIPTO, KRTCAP3, SMN1, HDGF, HK2, CRABP2, IGF2BP2, PHC1, RPS6KA1, CHRNA3, RP11-771F20.1, KDM2B, RPA2, MEF2B, KMT5C
